Gene list: thrombin receptor signaling pathway
Species: Homo sapiens
Database: Harmonizome dataset GO Biological Process Annotations
Description: The series of molecular signals generated as a consequence of a thrombin receptor binding to one of its physiological ligands. (Gene Ontology, GO_0070493)
Link: http://amigo.geneontology.org/amigo/term/GO:0070493
Set type: biological process
Association: gene-biological process associations from curated gene annotations
Measurement: association by literature curation

Genes (9):
IQGAP2 PLEK F2RL2 F2RL1 F2R F2RL3 HPGD GP1BA DGKQ
